Disease: Childhood Astrocytoma
Species: Homo sapiens
Database: DisGeNET, all sources
UMLS: C4086152
Class: Neoplastic Process

Score 0.1 to 0.3 (14):
- CDKN2A (cyclin dependent kinase inhibitor 2A)
- CTNNB1 (catenin beta 1)
- EGF (epidermal growth factor)
- EGFR (epidermal growth factor receptor)
- GFAP (glial fibrillary acidic protein)
- IDH1 (isocitrate dehydrogenase (NADP(+)) 1)
- IDH2 (isocitrate dehydrogenase (NADP(+)) 2)
- IL1B (interleukin 1 beta)
- IL6 (interleukin 6)
- CXCL8 (C-X-C motif chemokine ligand 8)
- TAC1 (tachykinin precursor 1)
- TNF (tumor necrosis factor)
- TP53 (tumor protein p53)
- VEGFA (vascular endothelial growth factor A)

Score below 0.1, mostly text-mined (601):
BRAF, IFNG, IL1A, MGMT, ATRX, PITX1, PTEN, AKT1, APOE, GJA1, NGF, FGF2, HIF1A, HSPA5, ITIH4, NF1, NOS1, PSEN1, CCL2, CXCR4, H3P10, ACTB, ALK, ATM, CCND1,
CDKN1B, MAPK14, EGR1, ESR1, FN1, GSTM1, GSTT1, HFE, HGF, ICAM1, IFNB1, IGFBP2, MKI67, NEFL, NOS2, SERPINE1, PGR, PIK3CA, PLG, MAPK1, MAP2K7, CCL5, SLC2A1, STAT3, TACR1,
TIMP1, NCOA1, MLC1, MIB1, NAT2, ANGPT1, APP, AQP1, AQP4, AXL, CAV1, CCND2, CD44, CD47, CD63, CDK4, CDKN1A, CDKN2B, CHI3L1, CCR5, CRK, CSF2, CSF3, VCAN, FABP7,
FPR2, GDNF, GRIA2, GSN, HRAS, HSPE1, TNC, IGF1, IL4, ILK, CXCL10, LAMP1, CD99, MMP3, MMP9, NF2, P2RX4, P2RY1, PIK3CB, PIK3CD, PIK3CG, PLA2G2A, PLA2G4A, PLAU, MAPK3,
MAP2K1, PTGS2, RAC1, RASGRF1, RGS2, S100A4, S100B, SNCA, SRC, TERT, TGFBI, TLR3, TM7SF2, TNFRSF1A, TSC2, TXN, VCAM1, VIM, VTN, XRCC3, XRCC4, YWHAZ, AIMP2, NCOA3, PLA2G10,
TNKS, BECN1, NRP1, SPAG9, AURKB, GRAP2, AHSA1, NES, DSTN, WIF1, NT5C2, PRND, RNF19A, POLDIP2, LATS2, GLS2, HPGDS, RTEL1, SLC12A9, PPP1R2C, MAP1LC3B, STARD13, MIR106A, MIR183, A2M,
ACTN4, ACTN1, ACVR1, ADARB1, ADARB2, ADCY1, ADH1A, ADH1B, ADH1C, ADH4, ADH6, ADK, ADRB2, AGT, AKR1B1, ALOX5, AMPD1, ANG, ANGPT2, ANXA1, AQP8, APRT, FAS, FASLG, AQP9,
AREG, ASCL1, ATP2A2, BAX, OPN1SW, BDNF, BSG, BST2, TSPO, CACNA1F, CASP9, CASR, CAT, SERPINA6, CCNG2, CCNT1, CD28, CD34, SCARB2, CD40, CD59, CDC20, CDC42, CDH11, CDK2,
CDK5, CDK9, CCR3, CNR1, CNR2, CREB1, CS, CSF3R, CST3, CTH, CTSD, CYP1B1, CYP2D6, CD55, BRINP1, DCX, DIAPH2, DMBT1, DNASE1, DRD1, DRD2, ATN1, DVL3, E2F4, ECT2,
EDN1, EDNRA, ELK1, EPHB2, ETS1, EXT1, EYA2, EZH1, EZH2, F2RL2, F3, FABP5, FKTN, FCN2, FGFR1, FGFR4, FLI1, FLII, FMR1, FOS, FOSB, MTOR, FTH1, GAST, GAP43,
GATA4, GATA6, GCHFR, GEM, GLI2, GRM2, CXCL1, GSK3B, GSTM3, GSTP1, MSH6, H2AX, H3-3A, H3-3B, HLA-G, HMMR, HMOX1, HOXA9, HRH1, HES1, HTR1B, ID4, IFI35, IFIT2, IFIT1,
IGFBP3, IGFBP4, IL4R, CXCR2, IL12A, IL13, IL13RA2, IL17A, ING1, IRF7, JAK2, JUN, JUNB, JUND, LEP, LGALS3, LGALS4, LIF, LPA, LPP, LSP1, CYP4F3, MXD1, MATK, MBP,
MCL1, CD46, MDM2, MDM4, MET, MFAP1, MIP, MMP1, MMP2, MMP7, MNAT1, CD200, MPST, MRC1, ABCC1, MSH3, MSMB, MST1, MT1A, MT-CO2, MUC1, MYC, MYCN, NAP1L1, NBN,
NCK1, NUCLEOLIN, SEPTIN2, NFIA, NFATC3, NFE2L2, NFIB, NFKB1, NOS3, NOVA1, NPM1, NPPB, NTRK2, NUP98, P2RX3, P2RX7, P2RY2, P2RY6, P2RY11, PAX3, PDGFRB, PFKFB3, PFKFB4, PGAM1, ABCB1,
SLC25A3, SERPINE2, PIM1, PIK3R1, PLA2G1B, PLEC, PLP1, SEPTIN4, PODXL, PON1, PPP1R1A, PRKCA, MAPK8, PRNP, PRPS1, KLK6, PTGER3, PTK2, PTPN6, PTPN11, PTPN13, PXN, RAB27B, RAC3, RAD51,
RARB, PLAAT4, RBM3, REG1A, RGS3, RGS4, RIEG2, BRD2, ROS1, RYR2, SAI1, SATB1, CCL14, SDC4, CXCL12, SFRP1, SIX1, SIX3, SLC1A2, SLC5A2, SLC6A12, SMARCA1, SMARCA2, SMARCA4, SOS1,
SOX2, SOX4, SP1, SPARC, SPP1, RO60, STAT5A, STAT5B, AURKA, SULT2A1, TARBP2, TARBP2P1, TAT, TBX2, TBXA2R, TCF4, HNF1A, TCF7, TCF7L2, TEK, TERC, TFAP2A, NR2F2, TFR2, TFRC,
TGFA, TGFB1, TIMP2, TLR1, TLR2, TOP2A, TOP2B, TOP3A, TP73, TRAF3, TRH, TSC1, TWIST1, TYK2, UBE2N, VAV2, VEGFB, VHL, EZR, XK, XRCC5, ZAP70, YEATS4, LZTR1, USP9X,
CUL3, AKR7A2, AKR1C3, PEA15, ABCC3, TNFSF10, RIPK2, IQGAP1, PROM1, CDK5R1, ARHGEF7, SPHK1, BTRC, DOK2, LATS1, PDCD5, PTTG1, ADGRG1, NCR1, QKI, AIM2, ATG5, AKAP12, RB1CC1, MELK,
KIF14, NR1I3, AKT3, PTPRU, OPTN, G3BP1, OLIG2, AKR1A1, YAP1, HOXB13, CIB1, MRPL28, MXD4, IVNS1ABP, RASL10A, CYSLTR1, PPP1R13L, HPSE, FASTK, SUB1, GLIPR1, RAPGEF4, CD160, RASSF1, ATF5,
NLRP1, MMRN1, TPX2, NCOA6, CIC, TBC1D9, PHLPP1, SIRT1, LSM4, PHGDH, GNL3, B3GAT1, SETD2, NXT1, PYCARD, UHRF1, SENP1, UBQLN1, FOXP3, ASCC1, ING4, LEF1, NUSAP1, WT1-AS, ZMYND10,
RASD1, RAB23, TLR9, CCDC88A, PPAN, LINC00470, SPHK2, CHPT1, ACKR3, NDRG2, NUFIP2, SEMA6A, HAMP, TRPV4, PRDM16, NPAS3, GOLPH3, XYLT1, ARHGEF28, CPEB1, P2RY12, RTN4R, MARCKSL1, MCPH1, DHDDS,
WLS, KAZALD1, ARHGAP24, SESN2, TMPRSS13, LMLN, EGLN3, CDCA5, AZIN2, ELFN2, PLK5, SLCO6A1, SIRPA, HJV, PDIK1L, PLB1, TAC4, ASPM, GADL1, NANOS3, MACC1, GSTK1, SOHLH1, MIRLET7G, MIR132,
MIR137, MIR144, MIR146A, MIR195, MIR206, MIR214, MIR22, MIR221, MIR223, MIR224, MIR25, MIR93, MIR335, MIR370, MIR451A, MIR542, PPAN-P2RY11, CDKN2B-AS1, HOTAIR, MIR3189, STARD13-AS, UPK3B, MTCO2P12, LOC110806263, H3P9,
H3P40
